Organism: Mus musculus
Source: miEAA, miRBase Seed family mature

microRNAs (2):
- mmu-miR-28c
- mmu-miR-28b

microRNA set: GGAGCUC
